Organism: Homo sapiens
Source: miEAA, miRPathDB GO Biological process mature

microRNAs (8):
- hsa-miR-1-3p
- hsa-miR-125b-5p
- hsa-miR-126-3p
- hsa-miR-196b-5p
- hsa-miR-206
- hsa-miR-448
- hsa-miR-451a
- hsa-miR-4670-5p

microRNA set: cellular calcium ion homeostasis
